glycogen storage disease IXB
Mus musculus, Alliance of Genome Resources disease annotations

A glycogen storage disease IX characterized by autosomal recessive inheritance of hepatomegaly, short stature, hypotonia and accumulation of glycogen in both liver and muscle, without clinical symptoms, that has material basis in compound heterozygous mutation in the PHKB gene on chromosome 16q12.

Identifier: DOID:0111041
Synonyms: glycogenosis due to liver and muscle phosphorylase kinase deficiency; glycogenosis of liver and muscle, autosomal recessive; glycogenosis type 9B; glycogenosis type IXb; glycogen storage disease type 9B; glycogen storage disease type IXb
Parent terms: is a glycogen storage disease IX
Evidence codes: IEA electronic annotation; TAS traceable author statement

Associated genes (1):
- Phkb (phosphorylase kinase beta): implicated via orthology, IEA based on PHKB (Hsa) | implicated, TAS (Phkb<em1(IMPC)J>) PMID:36077341
